# axon guidance variant WBPhenotype:0000384

Organism: Caenorhabditis elegans
Source: WormEnrichr library RNAi Phenotypes WormBase 2018
Set type: genes associated with a phenotype

Genes (39):
unc-13, ctl-3, unc-73, K08C9.7, rnp-6, vem-1, F34H10.1, unc-39, cul-2, unc-6, ced-10, max-2, unc-70, unc-5, mdt-18, egl-15, ceh-13, T28A8.3, ctl-2, T24D1.3, wve-1, gex-3, lin-39, vhl-1, gex-2,
rack-1, B0041.8, Y105E8B.9, unc-44, unc-51, homt-1, sax-3, asd-2, pde-6, ctl-1, mnm-2, B0041.5, ten-1, rac-2
